TG(18:1(11Z)/22:2(13Z,16Z)/20:3n6)
Homo sapiens, Harmonizome dataset HMDB Metabolites of Enzymes

Link: http://www.hmdb.ca/metabolites/HMDB49501
Set type: metabolite
Association: protein-metabolite associations by manual literature curation
Measurement: association by literature curation

Genes (34):
APOA1, LIPA, APOB, APOA4, SLC27A1, CES1, CEL, PLB1, DGAT1, CD36, LIPF, DGAT2, MOGAT1, APOA5, P4HB, PNLIP, MTTP, PNLIPRP2, CETP, PNPLA4, CPT1B, MOGAT2, LPL, LIPC, PNLIPRP1,
PNPLA3, MGLL, CPT1A, APOC3, APOE, LIPE, MOGAT3, LIPG, CPT2
